Organism: Homo sapiens
Source: miEAA, NPInter mature

microRNAs (25):
- hsa-miR-106b-3p
- hsa-miR-4279
- hsa-miR-548k
- hsa-miR-491-3p
- hsa-miR-34c-5p
- hsa-miR-519d-3p
- hsa-miR-215-5p
- hsa-miR-449b-3p
- hsa-miR-548n
- hsa-miR-324-3p
- hsa-miR-296-3p
- hsa-miR-4458
- hsa-miR-526b-3p
- hsa-miR-449a
- hsa-miR-155-3p
- hsa-miR-98-5p
- hsa-miR-192-3p
- hsa-miR-93-3p
- hsa-miR-409-5p
- hsa-miR-34a-3p
- hsa-miR-4500
- hsa-miR-20b-3p
- hsa-miR-4269
- hsa-miR-4258
- hsa-miR-106a-3p

microRNA set: NUMBL
